# lesA neuron

Organism: Drosophila melanogaster
Source: FlyBase phenotype annotations (phenotypic class, or the anatomical structure affected)

Sensory neuron of the larval peripheral nervous system that innervates a lateral external sense (les) organ. These neurons are found in the thoracic and abdominal segments and they are the ventralmost les neurons (Dambly-Chaudiere and Ghysen, 1986).

Genes whose perturbation gives this phenotype (2):
- robo1 (roundabout 1): robo1<4> PMID:14651924; robo1<1> PMID:14651924
- sli (slit): sli<2> PMID:14651924

Identifier: FBbt:00002012
Synonyms: les A
Parent terms: is a larval intersegmental nerve sensory neuron; is a larval external sense organ sensory neuron
